# sterol O-acyltransferase activity

Organism: Candida albicans SC5314
Source: Gene Ontology annotations
Aspect: molecular function
Evidence codes: IDA direct assay

Catalysis of the reaction: a long-chain fatty acyl-CoA + a sterol = a sterol ester + CoA.

Genes annotated directly (1):
- ARE2 (sterol acyltransferase): enables, IDA PMID:15184069

Identifier: GO:0004772
Parent terms: is a acyltransferase activity, transferring groups other than amino-acyl groups
Child terms with annotated genes: ergosterol O-acyltransferase activity (1)
